Transcription factor: ZNF408 (zinc finger protein 408)
Species: Homo sapiens
Database: ChEA3 tissue library, liver
Content: genes co-expressed with the factor in samples of this tissue

Co-expressed genes (300):
TRMT61A YDJC TSSC4 NCBP2AS2 RCE1 WDR18 PUSL1 LYPLA2 CD320 RRP9 GEMIN7 ADPRS QPCTL TMEM115 ABT1 SPATA2L EXOSC5 TBL3 BYSL SGTA DDX49 RRP1 DOHH RAB24 CDPF1
ZNF574 NT5C SNU13 TSEN34 SLC66A1 RPP21 MPST CCDC22 RBM42 SCAND1 SAC3D1 PEX16 GNG5 C1orf35 TIMM29 NELFA TMEM101 DMAC2 GRWD1 WRAP73 TSR3 NXT1 FARSA ANKRD54 HSPBP1
NOC4L NAT9 MYDGF GNB1L CPNE1 CSNK2B SSNA1 BRMS1 KPTN NCLN NSUN5 MRPL58 PRICKLE3 MANBAL TMEM222 MIIP TUSC2 ESS2 THAP7 ZNF296 MIF PTGES2 B3GAT3 PQBP1 RBCK1
PUF60 BOP1 MZT2A HRAS CDK2AP2 ADCK5 ZFPL1 SRM NOL7 MRPL38 NFKBIL1 MRPL28 ALG12 PSMC4 TRABD CCDC137 PSPH UBL7 CCDC85B PPAN SPATC1L TMUB1 MRPS26 SHARPIN WDR46
RPUSD1 PPP4C CDC34 MRPS18A PSMB5 MZT2B RNH1 SEC13 MCRS1 CCDC124 DPH2 AIP IMP4 FBXL15 NAIF1 CLPP TIMM17B THOC3 PSPHP1 PHPT1 MCAT TMEM161A TBL2 INAFM1 ANKRD39
SMPD2 LIN37 AURKAIP1 HGH1 GTPBP3 NOP16 ABHD14A UBE2J2 TMEM216 RABGGTA PSMC3 NAA10 YJU2 RNF126 PIERCE1 PIGU IDH3B SURF6 MRPL43 NR2C2AP GPKOW BANF1 ANKRD16 COMMD5 SELENOH
COPE MRPS34 CTU1 TIMM13 SNRPC UCKL1 PHETA1 SLC52A2 MTFP1 REXO4 SURF2 FIBP LSM7 COASY GADD45GIP1 UQCC4 IDH3G AP5Z1 SLC2A8 ITPA SCO2 YIF1A CNPY2 BRAT1 ECE2
NME3 EIF3G C1orf159 RPS19BP1 MRPL55 RHBDD3 ADRM1 TMX2 FBXW5 NDUFS8 SIRT7 GPS1 TARBP2 EXOSC4 OXLD1 BCS1L EDEM2 POLR2H DUS3L NOC2L CFAP298 MLST8 DDX56 FASTK ATAD3A
MEN1 AAR2 TMEM11 TLCD1 ZNF581 SARS2 RUVBL2 CCDC12 TIMM10 TRMT112 CHMP1A MAGEF1 CLP1 STK25 POP7 HM13 SF3B5 CHID1 TRMT1 OTUB1 NCAPH2 SPSB2 PDRG1 NANS JMJD4
TMEM160 ATAD3B SNRPB EIF6 MED19 SLC39A3 ZNF668 PYM1 RPUSD3 PAFAH1B3 TNIP2 MRPS24 ABHD12 SLX9 NHP2 SLC61A1 PGP DUSP12 MAF1 EDF1 MRTO4 PAGR1 NOSIP EIF3I ZNF511
OGFOD3 C19orf47 TIMM44 TMED1 ANXA2P2 PSMD4 PDCD5 MED30 ARF1 MRPL12 ADISSP EEFSEC EMC6 UQCC6 ALDOA C19orf53 CCDC51 CYC1 GDF15 NUBP2 URM1 TFPT RASSF7 PEF1 BCL2L12
ZFP64 PFDN2 ABHD17C MIB2 NINJ1 RHOT2 ZNHIT2 RAB5IF DDA1 POLRMT SLC25A1 MUTYH PPP2R1A EIF4A3 CDC37 RAB40C ALG3 FAU SNRPF CSTB NEDD8 CAPN10 PIGT BLOC1S3 CHCHD4
